Organism: Homo sapiens
Source: miEAA, miRWalk GO mature

microRNAs (153):
hsa-let-7a-5p, hsa-let-7b-5p, hsa-let-7c-5p, hsa-let-7d-5p, hsa-let-7e-5p, hsa-let-7f-5p, hsa-miR-1-3p, hsa-miR-100-5p, hsa-miR-101-3p, hsa-miR-103a-3p, hsa-miR-106a-5p, hsa-miR-106b-5p, hsa-miR-10a-5p, hsa-miR-10b-5p, hsa-miR-122-5p, hsa-miR-1226-3p, hsa-miR-1229-3p, hsa-miR-124-3p, hsa-miR-125a-3p, hsa-miR-125a-5p, hsa-miR-125b-2-3p, hsa-miR-125b-5p, hsa-miR-1260b, hsa-miR-128-3p, hsa-miR-1296-5p,
hsa-miR-1301-3p, hsa-miR-130a-3p, hsa-miR-130b-5p, hsa-miR-132-3p, hsa-miR-133a-3p, hsa-miR-133b, hsa-miR-140-5p, hsa-miR-142-3p, hsa-miR-143-3p, hsa-miR-145-5p, hsa-miR-148b-3p, hsa-miR-149-5p, hsa-miR-151a-3p, hsa-miR-151a-5p, hsa-miR-155-5p, hsa-miR-15b-5p, hsa-miR-16-5p, hsa-miR-17-3p, hsa-miR-17-5p, hsa-miR-181a-5p, hsa-miR-181b-5p, hsa-miR-181d-5p, hsa-miR-182-5p, hsa-miR-183-5p, hsa-miR-185-5p,
hsa-miR-186-5p, hsa-miR-18a-3p, hsa-miR-18a-5p, hsa-miR-18b-5p, hsa-miR-191-5p, hsa-miR-192-5p, hsa-miR-193b-3p, hsa-miR-196a-5p, hsa-miR-196b-5p, hsa-miR-197-3p, hsa-miR-199a-3p, hsa-miR-19b-3p, hsa-miR-200a-3p, hsa-miR-200b-3p, hsa-miR-203a-3p, hsa-miR-204-5p, hsa-miR-206, hsa-miR-21-5p, hsa-miR-210-3p, hsa-miR-211-5p, hsa-miR-212-3p, hsa-miR-215-5p, hsa-miR-218-5p, hsa-miR-219a-5p, hsa-miR-22-3p,
hsa-miR-221-3p, hsa-miR-222-3p, hsa-miR-224-5p, hsa-miR-23a-3p, hsa-miR-23b-3p, hsa-miR-24-2-5p, hsa-miR-24-3p, hsa-miR-25-3p, hsa-miR-26a-5p, hsa-miR-26b-5p, hsa-miR-27b-3p, hsa-miR-28-5p, hsa-miR-296-3p, hsa-miR-29a-3p, hsa-miR-302a-3p, hsa-miR-30a-5p, hsa-miR-30b-5p, hsa-miR-30c-5p, hsa-miR-30d-5p, hsa-miR-30e-5p, hsa-miR-31-5p, hsa-miR-32-5p, hsa-miR-3200-3p, hsa-miR-320a-3p, hsa-miR-320b,
hsa-miR-320d, hsa-miR-324-3p, hsa-miR-324-5p, hsa-miR-330-5p, hsa-miR-331-3p, hsa-miR-335-5p, hsa-miR-338-3p, hsa-miR-33a-5p, hsa-miR-33b-5p, hsa-miR-340-5p, hsa-miR-342-3p, hsa-miR-345-5p, hsa-miR-34a-5p, hsa-miR-34b-5p, hsa-miR-375-3p, hsa-miR-378a-3p, hsa-miR-378a-5p, hsa-miR-3929, hsa-miR-423-3p, hsa-miR-423-5p, hsa-miR-449c-5p, hsa-miR-484, hsa-miR-503-5p, hsa-miR-504-5p, hsa-miR-505-3p,
hsa-miR-532-3p, hsa-miR-589-3p, hsa-miR-605-5p, hsa-miR-615-3p, hsa-miR-628-3p, hsa-miR-652-3p, hsa-miR-671-3p, hsa-miR-7-5p, hsa-miR-744-5p, hsa-miR-758-3p, hsa-miR-760, hsa-miR-766-3p, hsa-miR-769-5p, hsa-miR-874-3p, hsa-miR-877-3p, hsa-miR-877-5p, hsa-miR-9-5p, hsa-miR-92a-3p, hsa-miR-92b-3p, hsa-miR-92b-5p, hsa-miR-93-3p, hsa-miR-93-5p, hsa-miR-935, hsa-miR-937-3p, hsa-miR-940,
hsa-miR-96-5p, hsa-miR-98-5p, hsa-miR-99a-5p

microRNA set: GO0007268 synaptic transmission
